Organism: Homo sapiens
Source: Probes & Drugs

Targets (6):
- BLM (BLM RecQ like helicase): biochemical pActivity 4.4
- FBXO3 (F-box protein 3): biochemical pActivity 4.8
- KCNH2 (potassium voltage-gated channel subfamily H member 2): activator
- KMT2A (lysine methyltransferase 2A): biochemical pActivity 4.55
- MEN1 (menin 1): biochemical pActivity 4.55
- RECQL (RecQ like helicase): biochemical pActivity 4.4

Compound: PD-118057
